# carbon tetrachloride metabolic process

Organism: Homo sapiens
Source: Gene Ontology annotations
Aspect: biological process
Evidence codes: TAS traceable author statement

The chemical reactions and pathways involving carbon tetrachloride, a toxic, carcinogenic compound which is used as a general solvent in industrial degreasing operations. It is also used as grain fumigant and a chemical intermediate in the production of refrigerants.

Genes annotated directly (1):
- CYP2E1 (cytochrome P450 family 2 subfamily E member 1): involved in, TAS

Identifier: GO:0018885
Synonyms: carbon tetrachloride metabolism
Parent terms: is a halogenated hydrocarbon metabolic process
